Organism: Homo sapiens
Source: Enrichr library Reactome Pathways 2024
Set type: genes taking part in a curated pathway
Resource: https://reactome.org/download-data

Genes (16):
BACH1, CUL1, FBXL17, MAFK, MIR155, MIR196A1, MIR98, MIRLET7B, MIRLET7C, RBX1, RPS27A, SKP1, SKP2, UBA52, UBB, UBC

Set: Regulation Of BACH1 Activity
